# uterine adenocarcinoma cell line

Organism: Homo sapiens
Source: Harmonizome dataset TISSUES Text-mining Tissue Protein Expression Evidence Scores
Set type: tissue
Association: protein-tissue associations from automated text-mining of biomedical literature
Measurement: association by text-mining

Genes (277):
ESR1, HOXA10, PGR, ESR2, PAEP, PTEN, RPRD1B, GPER1, SNX7, RB1, ALPG, ALPP, AKT1, ALPL, PROKR1, DIP2B, SULT1E1, ESRRA, RALA, CCND1, LNPEP, KLF9, PROK1, HTRA4, GPR101,
SCGB1A1, ATP5PD, EGFR, GCC1, TUBB4B, FOXO1, THEMIS2, NME1-NME2, EBAG9, CDH1, DAP, NME2, ARSH, TNS1, HSD17B1P1, NCOA2, HOXD11, NCOA3, EMX2, HSD17B1, IGFBP3, EPHA1, MIR186, ATP5MC2, CCT6A,
CDC42SE1, CHMP1A, HOXA11, MACROD1, OLFM1, IGF1, STOML2, IGFBP1, DDX3X, OTUB1, RAB6A, CASP3, HOXC10, AHSA1, BAX, TP53, IGFBP5, CD55, MIR98, EPHA2, ITGB4, THBS1, SLC24A3, HOXC11, HSD17B2,
OAS2, CDKN1A, PTGER1, RCAN1, FOS, MTOR, BCKDHB, CYP1B1, WNT7A, NCOA1, GNRH1, SP1, EFNA1, CTSD, PBX3, HNRNPF, EIF2AK3, PGF, THOP1, BIRC5, TGFB1, PBX2, C3, ZEB1, CSF1,
KLF11, GNRH2, MMP2, STAT3, AHR, CDH2, GAB1, ANXA5, MUC1, FN1, PTGS2, STRA6, LIFR, G0S2, DFFA, IGFBP6, ANTXR2, MEIS2, SPRY4, AREG, ZNF347, HSPA9, TNFAIP2, KLF15, CYP1A1,
MIR96, VEGFA, FZD10, GLO1, MIR183, PTGER3, HDAC3, FZD5, EIF4EBP1, HOXD10, MT1E, EMP2, NUPR1, MIR22, ERBB2, SKP2, IL6ST, MMP1, MMP26, SIN3A, MAPK3, CLDN4, PAK1, ESRRB, DHRS2,
HOXB2, ESRRG, CENPF, BHLHE41, SCGB1D1, MMP9, CBR1, SPAST, FGF2, NRIP1, HES1, DNMT3B, PTGES2, PLXNB1, SGK1, UGT2B17, ACTB, CCNG1, ETV5, MFGE8, HEATR6, TRIM25, JUN, XIAP, IL1R2,
ACTG1, FOXP2, HSD11B1, BUB1, EIF5A, SNORA29, HSP90B1, BIRC3, FASN, KRT13, RPL12, SEC16A, PMS2, TCEAL7, IGFBP2, COL16A1, KRT18, TAF2, GPR18, TAPBP, MTA1, ADAMTS3, TNFRSF10B, KCNN4, TAF1L,
IFI27, ADAMTS2, PPIA, NPY5R, AXL, LTF, SPP1, TMPRSS11D, MX1, BIRC2, CEACAM1, CHFR, ESCO2, RDX, IFIT1, TAF1, PCCA, OR2AG1, YWHAZ, MAVS, MSN, MSH3, PIK3CB, STOM, MCOLN1,
TXNL1, BCL2L11, BBC3, NPY, BST2, TLR3, EZR, HOXB4, ISG20, SP3, ITGB3, CD151, KLK4, KLF5, TBK1, PLAU, ARRB2, MAP2K4, HTRA1, S100A6, RPS6KB1, HMBS, ID3, ARRB1, FUT4,
ZHX2, WAS, TYK2, CCNA2, STS, L1CAM, PTAFR, TRAF3, PPARGC1A, CDC25A, KCNA5, RASD1, SLPI, COMT, ADM, DKK1, PDGFD, GPBAR1, SFRP4, TBP, TLR5, PLG, TP53INP1, P4HB, NR1I2,
PTPRN2, SRSF1
